GO term: protein import into peroxisome matrix, translocation
Species: Aspergillus nidulans FGSC A4
Database: Gene Ontology annotations
Description: The process in which proteins are moved across the peroxisomal membrane into the matrix. It is likely that the peroxisome targeting sequence receptor remains associated with cargo proteins during translocation.
Identifier: GO:0016561
Synonyms: peroxisome matrix protein import, translocation; protein translocation during peroxisome matrix protein import; protein translocation during protein import into peroxisome matrix; protein translocation during protein transport into peroxisome matrix; protein transport into peroxisome matrix, translocation
Parent terms: is a intracellular protein transmembrane transport; part of protein import into peroxisome matrix
Aspect: biological process
Evidence codes: IBA biological aspect of ancestor; IEA electronic annotation

Genes annotated directly (3):
- ANIA_10215 (uncharacterized protein): involved in, IBA
- pex13 (peroxin PEX13): involved in, IEA
- pex20 (protein pex20): involved in, IBA
